# GO0048596 embryonic camera type eye morphogenesis

Organism: Homo sapiens
Source: miEAA, miRWalk GO mature

microRNAs (46):
- hsa-let-7a-5p
- hsa-let-7b-5p
- hsa-let-7e-5p
- hsa-let-7f-5p
- hsa-miR-1-3p
- hsa-miR-103a-3p
- hsa-miR-10b-5p
- hsa-miR-124-3p
- hsa-miR-125a-5p
- hsa-miR-1260b
- hsa-miR-130b-3p
- hsa-miR-133a-3p
- hsa-miR-141-3p
- hsa-miR-149-5p
- hsa-miR-150-5p
- hsa-miR-16-5p
- hsa-miR-186-5p
- hsa-miR-19b-3p
- hsa-miR-200a-3p
- hsa-miR-200b-3p
- hsa-miR-200c-3p
- hsa-miR-205-5p
- hsa-miR-21-5p
- hsa-miR-218-5p
- hsa-miR-22-3p
- hsa-miR-221-3p
- hsa-miR-223-3p
- hsa-miR-26a-5p
- hsa-miR-26b-5p
- hsa-miR-27a-3p
- hsa-miR-29b-3p
- hsa-miR-324-3p
- hsa-miR-335-5p
- hsa-miR-34a-5p
- hsa-miR-429
- hsa-miR-484
- hsa-miR-590-3p
- hsa-miR-615-3p
- hsa-miR-625-5p
- hsa-miR-628-3p
- hsa-miR-7-5p
- hsa-miR-744-5p
- hsa-miR-877-3p
- hsa-miR-92a-3p
- hsa-miR-940
- hsa-miR-99b-5p
